Organism: Homo sapiens
Source: ChEA3 tissue library, upper GI
Content: genes co-expressed with the factor in samples of this tissue

Co-expressed genes (300):
RP11-814E24.1, HLA-V, FAM120C, NUPR1, MROH7, BTBD19, PPIAL4G, AC073065.3, FOXI2, CRYGD, GRM2, KRABD5, AC013439.4, TPT1P1, TUBG1P, LOXHD1, RP1-97D16.1, RAC1P1, RP11-416H1.1, RP11-136C24.3, GAPDHP2, DCDC2B, NOTCH2P1, THSD7B, ADAM18,
GABRA2, FLRT2, ACTN3, RP11-415K20.1, RP5-1107A17.2, HMGB3P20, KCNJ6, RPL7AP14, LIN28A, NKX2-1, UBALD2, NPM1P46, UNC93B6, NPM1P8, OR7E162P, ZNF280C, ZNF585B, PGPEP1, CD300E, SNX27, EN2, RAB23, RP11-90D4.4, HLA-F, FAM167A,
GUCY2F, SCN1A, OR7A17, CLYBL, RP11-361M4.1, RP11-307P22.1, TIGIT, NPM1P21, PRMT8, HOOK1, DLGAP3, TREML2, ENPP7P8, ZMYM3, BORCS7-ASMT, PIPSL, STX2, RP11-12A20.7, PNKDP1, POU3F1, GOLGA6L7, EFCAB12, FKBP1C, SLC1A1, AC019109.1,
RMND1, BORCS8, PMP2, NDUFB5P1, FBXL2, RP11-883G10.1, SBK1, SLC12A5, RNF182, POU6F2, PLCXD2, STX18, MTND6P18, KANK3, MARCHF5, UBE3D, FAM169BP, RP11-290L7.5, KCNJ5, SPATA2, CYP2T1P, OR7E59P, AKIP1, FAM9A, TMIE,
CCDC13, PLA2G7, TRIM71, ST6GAL2, TPGS2, RP11-697N18.1, UBA6, ABHD15, NDUFA5, RPL22P11, TXNRD3, RASL10B, WFDC8, EDA2R, PLPP4, AC021106.1, RSPO1, SORCS2, SLC35G1, NIPSNAP1, KRABD1, MARCKSL1P2, ADGRF2P, KMO, SMIM20,
SPATA33, SHISA6, GRPEL2, BCAT2, PLCXD3, CTC-281F24.3, MAGEB16, CTB-85P21.1, TMEM176A, SIM1, FAM90A18, FAM90A19, FAM90A16, FAM90A3, FAM90A9, RP11-374M1.10, FAM90A14, NDUFB4P11, TARM1, VN1R12P, FAM90A5, CUBNP2, AP000949.1, STRADBP1, MTATP6P1,
FAM90A15, RP11-751K21.1, RP11-613C6.4, RPS24P7, INSM2, GABRA4, CICP9, SLC37A3, TSHB, RCVRN, PTTG3P, POU2AF1, CARD10, MRPL48, TMCO5B, HNRNPA1P2, NLRP11, ZNF609, P4HA2, RP11-492I2.1, DCAF8L2, FASLG, RGS14, AC008565.1, PHYHIPL,
RNF181, RP11-208P4.1, CTNNA2, AC013267.1, GLMP, RPL21P17, CCDC60, SH2D7, ADIPOQ, TMEM116, IRAK1BP1, GLIPR1L1, TSGA10, RNF125, KLK2, UFC1, CABP1, SLC5A12, ATP5MGL, ZIC1, GABRA1, CD180, SEC14L4, CSMD3, AL353662.1,
AC098614.2, ZNF19, RASL11A, RP11-490K7.1, CBY2, FAM181B, CCDC74A, ZNF677, TNIP3, INS-IGF2, RPL12P38, DLAT, PNCK, MASP1, AP2A2, AC079248.1, MT-ATP6, CLEC2D, INKA2, HECW1, CTSLP8, SLC15A4, PUDP, CSMD1, UBTFL11,
UQCC4, PALS1, CCDC144NL, CFAP95, PRRT1, EVA1C, RPS3AP44, TRPM8, LST1, IER3IP1, CIBAR2, ZNF226, NCAN, CYP4F3, POU2F1, CMC2, SUMO2, SAMD12, PNPLA4, SPOPL, RPL21P6, PYROXD2, TXN, CLDN10, ZNF503,
TEKT1, MT-CO3, AC138517.6, PAX1, MT-ND2, RPL23AP18, AKR1B10P2, ASAH2, RPH3A, ISOC1, RP11-383G10.3, MDC1, ABCD2, CTSLP2, ACP6, PNLIPRP1, SLC27A1, EXOC3L4, TCF12, ERLN, RP11-356M20.2, TRIM59, UFSP2, RYKP1, PPP2R2C,
PYURF, MICAL1, UQCC2, SPRY3, MAML3, GATC, CACNG2, TMEM161BP1, CFAP90, BEND3P1, WNT2B, CDKL1, ONECUT3, KCNV1, CAMKK2, WDR54, LRRC74A, STK31, IDH3G, TNRC18P3, MT-ND3, PITPNM1, RIMS2, MT-CYB, CA5A

Transcription factor: HOXB13 (homeobox B13)
